Relations of Homo sapiens FZD4 in curated interaction databases, through Pathway Commons

FZD4 interacts with A2M (IntAct) [PMID 32814053]; ARRB2 (HPRD) [PMID 12958364]; BAG6 (BioGRID) [PMID 21900206]; CD47 (BioGRID) [PMID 33961781]; CERS6 (BioGRID) [PMID 33961781]; CRELD2 (IntAct) [PMID 21900206]; DLG1 (HPRD) [PMID 12067714]; DLG2 (HPRD) [PMID 12067714]; DLG4 (BioGRID/HPRD) [PMID 12067714]; DMWD (IntAct) [PMID 32814053]; DNM2 (IntAct) [PMID 32814053]; DVL2 (HPRD) [PMID 12958364, 208025361]; FAM241A (BioGRID) [PMID 33961781]; HTT (IntAct) [PMID 32814053]; MAGI3 (HPRD) [PMID 15195140]; MPZL1 (BioGRID) [PMID 33961781]; NDP (IntAct/BioGRID) [PMID 15035989, 17955262, 19837033]; NHERF1 (IntAct) [PMID 20802536]; PDZRN3 (BioGRID) [PMID 25198863]; RAB5A (BioGRID) [PMID 25198863]; SPRED1 (IntAct) [PMID 32814053]; TSPAN12 (IntAct) [PMID 19837033]; TSPAN15 (BioGRID) [PMID 33961781]; ZNRF3 (BioGRID) [PMID 22575959].
FZD4 is in a complex with LRP5 (CORUM) [PMID 19837033]; NDP (CORUM) [PMID 14734786, 19837033]; TSPAN12 (CORUM) [PMID 19837033].